Organism: Saccharomyces cerevisiae S288C
Source: Saccharomyces Genome Database phenotype annotations

Genes whose perturbation gives this phenotype (1):
- PTC1 (type 2C protein phosphatase PTC1): null, classical genetics, increased appearance of multibudded cells resulting from a defect in cell separation after treatment PMID:37042757

Phenotype: cytokinesis: decreased (1,4-dithiothreitol)
Parent terms: is a cytokinesis: decreased
